GO term: beta-glucanase activity
Species: Drosophila melanogaster
Database: Gene Ontology annotations
Description: Catalysis of the hydrolysis of linkages in beta-D-glucans; beta-glucans are polysaccharides of D-glucose monomers linked by beta-glycosidic bonds.
Identifier: GO:0052736
Synonyms: beta-D-glucanase activity
Parent terms: is a hydrolase activity, hydrolyzing O-glycosyl compounds
Aspect: molecular function
Evidence codes: IKR key residues

Shown not to apply (3):
- GNBP1 (Gram-negative bacteria binding protein 1): enables, IKR PMID:10827089
- GNBP3 (Gram-negative bacteria binding protein 3): enables, IKR PMID:10827089
- GNBP2 (Gram-negative bacteria binding protein 2): enables, IKR PMID:10827089
